# SREBF2 (sterol regulatory element binding transcription factor 2)

Organism: Homo sapiens
Source: ChEA3 tissue library, cervix
Content: genes co-expressed with the factor in samples of this tissue

Co-expressed genes (300):
DHCR24, PCSK9, MVK, ACLY, LSS, DHCR7, CUEDC1, ACAP3, HDAC5, MEGF8, ADAMTS10, WDR6, PLXND1, PDE4A, USP20, CABIN1, ATP13A2, LTBP3, COL5A1, STEAP3, SREBF1, SCD, ECE1, PTPRS, BMP1,
TBCD, BIN1, HSPG2, FASN, ATP2A3, FDPS, WHRN, CHD3, NLGN2, CLSTN1, SELENOO, UNC45A, DVL2, PNPLA6, MAP3K3, USP5, MAP4, WFS1, MAN1B1, DLG4, SLC6A6, PPP6R2, SLC38A10, OSBPL5, P4HB,
ATP6AP1, NISCH, EPHB4, LAMP1, RP4-816N1.8, ATG9A, GTPBP6, CELSR1, NPHP4, DGCR2, SUN1, CHPF, NACC2, CRTAC1, SGSM3, PRPF8, ANAPC2, CNTNAP1, IL11RA, ZNF512B, UBE4B, P3H1, ATP9A, STARD3, PLXNB2,
IGF2R, CD276, SCAP, MYO10, ABCC1, LMO1, PI4KA, STAC2, MRTFA, GANAB, CTIF, PXDN, GTF3C1, CIC, GBA2, PDXK, SLC25A1, TUBGCP6, MAST2, EPHX1, CNTROB, TM7SF3, PLOD3, ERVV-2, SCARB1,
TLN1, CERK, ACSS2, FLNA, SPTAN1, CAMKK1, TRIM3, CALR, TKT, L1CAM, PCYT2, EDIL3, CXXC5, ADGRB2, MADD, NCDN, ARHGEF17, RAI1, GTSE1, PPP5C, MLLT6, TAOK2, ADCY3, MCAM, SLC38A12,
ZNF503, GBF1, LMNA, MTCH1, USP19, FHIP1B, ATAT1, FZD2, ABCA2, MYH9, OLFML2A, AGRN, SNRNP200, GCN1, NECTIN2, SGSM2, TTYH3, PTMS, ROBO1, PIK3R3, ROR2, FAM133A, CDH24, ACO2, IFT140,
LENG8, TXNDC5, EP300, PPIL2, CNNM3, NAGLU, STIM1, PMM1, PTX4, ATP1A1, SDF4, SYMPK, PIGS, CLPTM1, LDB1, ACP2, C11orf42, STK25, IRX3, PTGFRN, NOD1, WLS, FAM234A, SNRNP70, SEC16A,
TMEM132A, SH3PXD2A, MXD4, KIF22, NHERF1, CELSR2, ZMYM3, AC009133.22, COL4A2, CPSF1, STK11IP, GPR37, ATP13A1, THRA, INO80E, CENPT, PVRIG, PLOD1, G6PD, CSNK1G2, MYO1C, ARFGAP1, ZZEF1, PGAP3, TADA3,
HMGCR, TNRC18, ZNF76, NUP210, RAB11FIP3, SOX12, CDKN1C, GGT4P, SLC7A5, GLI2, KIF26A, SORT1, HMGXB3, B4GALNT4, POR, CERCAM, GHDC, KIAA0319L, IGSF3, DIDO1, CLPTM1L, SUPT6H, DMPK, POLG, QSOX2,
DENND3, MOV10, EBP, CUL7, DGKD, GGT1, CELSR3, PRDM6, RP11-411B10.4, NPR1, ZFTRAF1, APLP1, DAG1, ZNF428, PNKD, HCN3, GGT7, SPATA20, SCRIB, ANKFY1, UBA1, STK36, RETREG2, NOTCH2, SMG5,
GOLGA2, USP22, ZFYVE28, RPSAP72, DRD4, INAFM1, KIF7, ERBB2, PCDH7, CTNNB1, HTR2C, SUN2, HIP1R, DLX5, HCN2, SLC9A6, RABL6, ELAC2, MINK1, TUB, GGT2P, FOXO6, TMEM94, ALG12, NRBP2,
BSG, FOXRED2, FDFT1, GLIS1, STXBP1, ABCF3, TSC2, HECTD4, TYK2, ABCB8, FAM229A, OBSL1, LRRC75B, DCLK2, ACTN4, MLLT1, SHMT1, CD99L2, GPR17, AC124312.1, PIP4K2B, SUMF1, SPTBN2, ILF3, USP35
